Organism: Danio rerio
Source: FishEnrichr library GO Biological Process GeneRIF Predicted zscore
Set type: genes predicted for the term from their co-expression with genes already linked to it

Genes (118):
- sox11b (SRY-box transcription factor 11b)
- ca15b (carbonic anhydrase 15b)
- cnot8 (CCR4-NOT transcription complex, subunit 8)
- cyp11a1.1 (cytochrome P450 family 11 subfamily A member 1, tandem duplicate 1)
- axin1 (axin 1)
- dtl (denticleless E3 ubiquitin protein ligase adapter)
- rad21a (RAD21 cohesin complex component a)
- cdk2 (cyclin dependent kinase 2)
- esco2 (establishment of sister chromatid cohesion N-acetyltransferase 2)
- pou5f3 (POU domain, class 5, transcription factor 3)
- lmo7b (LIM domain 7b)
- cdt1 (chromatin licensing and DNA replication factor 1)
- cdh1 (cadherin 1, type 1, E-cadherin (epithelial))
- prmt6 (protein arginine methyltransferase 6)
- snu13b (SNU13 homolog, small nuclear ribonucleoprotein b (U4/U6.U5))
- chd7 (chromodomain helicase DNA binding protein 7)
- ssrp1a (structure specific recognition protein 1a)
- aurkb (aurora kinase B)
- asz1 (ankyrin repeat, SAM and basic leucine zipper domain containing 1)
- znf574 (zinc finger protein 574)
- rbpja (recombination signal binding protein for immunoglobulin kappa J region a)
- irag2 (inositol 1,4,5-triphosphate receptor associated 2)
- llgl1 (LLGL scribble cell polarity complex component 1)
- plk1 (polo-like kinase 1 (Drosophila))
- pcna (proliferating cell nuclear antigen)
- ncapd2 (non-SMC condensin I complex, subunit D2)
- dvl2 (dishevelled segment polarity protein 2)
- myh9a (myosin, heavy chain 9a, non-muscle)
- arf1 (ARF GTPase 1)
- gspt1l (G1 to S phase transition 1, like)
- ddx39ab (DExD-box helicase 39Ab)
- rab8a (RAB8A, member RAS oncogene family)
- desi2 (desumoylating isopeptidase 2)
- pak4 (p21 protein (Cdc42/Rac)-activated kinase 4)
- tjp3 (tight junction protein 3)
- tmprss4a (transmembrane serine protease 4a)
- nanog (nanog homeobox)
- vangl2 (VANGL planar cell polarity protein 2)
- slc25a25a (solute carrier family 25 member 25a)
- micall2b (mical-like 2b)
- fbl (fibrillarin rRNA 2'-O-methyltransferase)
- tnpo2a (transportin 2a)
- hmmr (hyaluronan mediated motility receptor)
- smarcc1a (SWI/SNF related BAF chromatin remodeling complex subunit C1a)
- cad (carbamoyl-phosphate synthetase 2, aspartate transcarbamylase, and dihydroorotase)
- micall2a (mical-like 2a)
- pip5k1aa (phosphatidylinositol-4-phosphate 5-kinase, type I, alpha, a)
- ccnb1 (cyclin B1)
- bmp15 (bone morphogenetic protein 15)
- ctcf (CCCTC-binding factor (zinc finger protein))
- epcam (epithelial cell adhesion molecule)
- mthfd1b (methylenetetrahydrofolate dehydrogenase (NADP+ dependent) 1b)
- jmjd6 (jumonji domain containing 6, arginine demethylase and lysine hydroxylase)
- caprin2 (caprin family member 2)
- wnt8a (wingless-type MMTV integration site family, member 8a)
- smad5 (SMAD family member 5)
- cnp (2',3'-cyclic nucleotide 3' phosphodiesterase)
- epb41l5 (erythrocyte membrane protein band 4.1 like 5)
- rarab (retinoic acid receptor, alpha b)
- sass6 (SAS-6 centriolar assembly protein)
- sox19b (SRY-box transcription factor 19b)
- fgfr1a (fibroblast growth factor receptor 1a)
- smyd5 (SMYD family member 5)
- elavl1a (ELAV like RNA binding protein 1a)
- ccne1 (cyclin E1)
- cdc25b (cell division cycle 25B)
- nucleolin (nucleolin multifunctional protein)
- hdac1 (histone deacetylase 1)
- ezh2 (enhancer of zeste 2 polycomb repressive complex 2 subunit)
- pard6gb (par-6 family cell polarity regulator gamma b)
- ctnnb2 (catenin, beta 2)
- urb2 (URB2 ribosome biogenesis homolog)
- ncaph (non-SMC condensin I complex, subunit H)
- ruvbl1 (RuvB-like AAA ATPase 1)
- bmb (brambleberry)
- ror2 (receptor tyrosine kinase-like orphan receptor 2)
- mkks (MKKS centrosomal shuttling protein)
- rac1a (Rac family small GTPase 1a)
- prpf8 (pre-mRNA processing factor 8)
- ninl (ninein-like)
- top2a (DNA topoisomerase II alpha)
- sae1 (SUMO1 activating enzyme subunit 1)
- kif11 (kinesin family member 11)
- sall4 (spalt-like transcription factor 4)
- nusap1 (nucleolar and spindle associated protein 1)
- ttk (ttk protein kinase)
- ippk (inositol-pentakisphosphate 2-kinase)
- tbp (TATA box binding protein)
- chd8 (chromodomain helicase DNA binding protein 8)
- uhrf1 (ubiquitin-like with PHD and ring finger domains 1)
- mid1ip1l (MID1 interacting protein 1, like)
- brca2 (BRCA2 DNA repair associated)
- adar (adenosine deaminase RNA specific)
- racgap1 (Rac GTPase activating protein 1)
- lnx2b (ligand of numb-protein X 2b)
- med24 (mediator complex subunit 24)
- aspm (assembly factor for spindle microtubules)
- prim1 (DNA primase subunit 1)
- smarca4a (SWI/SNF related BAF chromatin remodeling complex subunit ATPase 4a)
- dnmt1 (DNA methyltransferase 1)
- ahctf1 (AT-hook containing transcription factor 1)
- hells (helicase, lymphoid specific)
- hcfc1a (host cell factor C1a)
- ccnb2 (cyclin B2)
- mylipa (myosin regulatory light chain interacting protein a)
- buc (bucky ball)
- ctsba (cathepsin Ba)
- eomesa (eomesodermin homolog a)
- unga (uracil DNA glycosylase a)
- utp25 (UTP25 small subunit processor component)
- slc16a3b (solute carrier family 16 member 3b)
- ajuba (ajuba LIM protein)
- ctnna1 (catenin alpha 1)
- ppfia1 (PTPRF interacting protein alpha 1)
- aurka (aurora kinase A)
- nolc1 (nucleolar and coiled-body phosphoprotein 1)
- anln (anillin, actin binding protein)
- gdf3 (growth differentiation factor 3)

Gene set: chromosome condensation (GO:0030261)
